Organism: Rattus norvegicus
Source: Rat Genome Database disease ontology annotations
Evidence codes: ISO sequence orthology

Genes annotated directly (1):
- Ebf3 (EBF transcription factor 3): ISO from OMIM; ISO from ClinVar PMID:25741868

Disease: hypotonia, ataxia, and delayed development syndrome
A syndrome that is characterized by congenital hypotonia, delayed psychomotor development, variable intellectual disability with speech delay, variable dysmorphic facial features, and ataxia, often associated with cerebellar hypoplasia and that has material basis in heterozygous mutation in the EBF3 gene on chromosome 10q26.
Identifier: DOID:0081176
Synonyms: EBF3-RELATED CONDITION; EBF3-RELATED DISORDER; HADDS
Parent terms: is a autosomal dominant disease; is a syndrome; is a Ataxia; is a Muscle Hypotonia; is a Developmental Disabilities
